Structure: Cpppapp
Species: Caenorhabditis elegans
Database: Alliance of Genome Resources curated wild-type expression
Description: Embryonic cell of pedigree Cpppapp.
Identifier: WBbt:0006660
Parent terms: is a body wall muscle cell from C lineage; is a embryonic cell; is a DLR muscle

Genes expressed here (2):
- hlh-1 (Myoblast determination protein 1 homolog): (Nematoda Life Stage, RNA in situ) PMID:7607073; (Nematoda Life Stage, immunohistochemistry) PMID:2175254
- pha-1 (F-box domain-containing protein;FTH domain-containing protein): (Nematoda Life Stage, in situ reporter) PMID:7607088
